Organism: Caenorhabditis elegans
Source: Alliance of Genome Resources disease annotations
Evidence codes: IEA electronic annotation

Associated genes (3):
- glr-1 (Glutamate receptor 1): implicated via orthology, IEA based on GRIA1 (Hsa)
- glr-2 (Glutamate receptor 2): implicated via orthology, IEA based on GRIA1 (Hsa)
- glr-3 (Glutamate receptor ionotropic, kainate glr-3): implicated via orthology, IEA based on GRIA1 (Hsa)

Disease: autosomal recessive intellectual developmental disorder 76
An autosomal recessive intellectual developmental disorder that has material basis in homozygous mutation in the GRIA1 gene on chromosome 5q33.
Identifier: DOID:0081235
Synonyms: Mental Retardation, Autosomal Recessive 76; MRT76
Parent terms: is a autosomal recessive intellectual developmental disorder
